WD40/YVTN repeat-like-containing domain
Homo sapiens, Harmonizome dataset InterPro Predicted Protein Domain Annotations

Link: https://www.ebi.ac.uk/interpro/entry/IPR015943
Set type: protein domain
Association: protein-protein domain associations by sequence similarity to domain signatures
Measurement: association by computational motif search

Genes (325):
SEMA4F, WDR24, RPTOR, PLXNA3, PPP2R2D, EML3, TBL3, SEMA7A, SEC13, WDR6, SEMA6C, DNAI2, DCAF10, RFWD3, TLE4, WDR36, GNB4, LLGL2, UTP15, WDR26, ERCC8, GNB1, DNAI4, TBL2, IFT80,
SCAP, STXBP5, WDR12, DAW1, DCAF5, WDR91, EDC4, ATG16L1, WDR53, BBS2, WDR18, WDR43, STRN3, WDR27, WDR5, WDR93, LLGL1, ATG16L2, DMWD, WDR31, MAPK8IP3, CDC20, WDR55, WDR47, WDR59,
DPH7, WDR11, CFAP44, HPS5, APAF1, PAFAH1B1, SPAG16, WSB1, FBXW10B, WDR41, SPAG9, TLE2, CFAP43, SNRNP40, CORO1C, WDR62, CDC40, WDR7, PLRG1, DCAF4, MAPKBP1, WDR33, WDR88, GNB1L, CORO7,
WDSUB1, TLE6, EED, SEMA5B, CFAP251, SEMA3G, TECPR2, CORO2B, PLXND1, CORO2A, GNB2, CHAF1B, IFT140, KCTD3, DCAF4L2, IFT122, WDR25, AAAS, EML2, BIRC6, WDR49, GNB3, LRRK2, EML6, RRP9,
WDR74, EML1, NBEAL1, NUP214, FBXW4, WDR19, PEX7, WDR89, DCAF11, WDR5B, WDR4, DYNC2I1, SEC31B, FSTL5, DCAF6, CIAO1, PPP2R2C, MST1R, LOC102724159, ARPC1A, NUP43, NLE1, WDR76, PAK1IP1, DYNC2I2,
WDR54, NUP133, WDR13, WDR75, TBL1Y, RBBP7, SEMA3A, EIF2A, SEMA3E, RACK1, COPA, NBEAL2, PPP2R2A, LRBA, ARHGEF10, SEMA3D, WDR20, PLXNA2, WDR86, MET, WDFY4, FBXW2, PLXNA4, DCAF7, KIF21A,
RBBP5, THOC3, WDR45B, DNAI1, NSMAF, PLXNB2, NUP37, WDR45, WDHD1, MLST8, WDR44, CDC20B, EML4, PRPF4, RBBP4, LYST, WDFY2, DCAF13, FBXW9, BBS7, SEMA3F, WDR70, PPP2R2B, SEMA6A, STRAP,
DYNC1I2, WDR82, FBXW7, SEMA4C, DCAF12L1, WDR17, WDR3, WDR81, UTP4, SEMA5A, EIPR1, POC1B, GRWD1, SEMA3B, RMC1, ANAPC4, NBAS, DCAF12L2, NWD1, DNAAF10, FBXW12, DMXL1, CORO1A, WDR77, BOP1,
CFAP52, CSTF1, DCAF8L1, FSTL4, BRWD1, PPWD1, IFT172, SMU1, SEMA4G, PAN2, HIRA, SEMA6B, WIPI2, WDR48, DCAF8L2, TRAF7, PLAA, VPS41, CORO6, HERC1, SKIC8, GTF3C2, WDR64, NEDD1, EIF3I,
PLXNB3, VPS11, SEMA4A, WDR46, PAAF1, AMBRA1, SELENBP1, AHI1, SEMA3C, RIC1, SHKBP1, WDR72, WIPI1, TAF5L, DCAF8, WDR1, FBXW8, TLE3, SEH1L, ARHGEF17, PLXNC1, WDR87, WDR90, SEMA4D, PIK3R4,
TEP1, LRWD1, DCAF1, ELP2, ARHGEF10L, TBL1XR1, WRAP53, DYNC1I1, FBXW11, COPB2, PALB2, GEMIN5, NWD2, TULP4, PRPF19, TBL1X, ZNF106, MIOS, CORO1B, STRN4, BUB3, DCAF4L1, WDR73, DTL, PREB,
MED16, FZR1, EML5, TAF5, STXBP5L, NOL10, SORT1, WDFY3, DENND3, PLXNA1, AAMP, FBXW10, VPS8, DCAF12, DDB1, TBC1D31, EIF3B, SEC31A, WDR37, KATNB1, PWP1, THOC6, WDR35, DNAI3, SEMA6D,
WDR83, PLXNB1, BCAS3, BTRC, BRWD3, KIF21B, WRAP73, WDR38, WSB2, DMXL2, CFAP57, DDB2, WDFY1, ARPC1B, UTP18, NBEA, POC1A, COP1, RAE1, GNB5, STRN, TLE1, FBXW5, PHIP, WDTC1
